abnormal internal female genitalia morphology
Mus musculus, Mouse Genome Informatics, Mammalian Phenotype annotations of single-gene genotypes

any structural anomaly of the internal feminine genital organs, including the ovaries, uterine tubes, uterus, uterine cervix, and vagina

Identifier: MP:0009209
Synonyms: abnormal internal female genital organs; abnormal internal female genitals; abnormal organa genitalia feminina interna
Parent terms: is a abnormal female genitalia morphology
Child terms with annotated genes: abnormal uterus morphology (406); abnormal ovary morphology (448); abnormal vagina morphology (53); abnormal oviduct morphology (17); absent internal female genitalia (1)
Further genes annotated only to more specific terms: 751

Genes whose perturbation gives this phenotype (4):
- Nr2c2 (nuclear receptor subfamily 2, group C, member 2): Nr2c2<tm1Chc>/Nr2c2<tm1Chc> PMID:18174360
- Gnrhr (gonadotropin releasing hormone receptor): Gnrhr<Gt(181A6)Cmhd>/Gnrhr<Gt(181A6)Cmhd> PMID:20068010
- Hoxa (homeobox A cluster): Hoxa<tm1.1Ssp>/Hoxa<tm1.1Ssp> PMID:23760953
- Antxr2 (anthrax toxin receptor 2): Antxr2<tm1.1Jkit>/Antxr2<tm1.1Jkit> PMID:22529944
